# CHiP CDX2-19796622

Organism: Mus musculus
Source: Enrichr library ESCAPE
Set type: gene sets from embryonic stem cell studies: binding targets, perturbation responses, interactions and screen hits
Resource: http://www.maayanlab.net/ESCAPE/

Genes (334):
1700016L21Rik, 1700123K08Rik, 1810065E05Rik, 40433, 4732465J04Rik, 4930433I11Rik, 4932414J04Rik, 5830444B04Rik, 9930038K12RIK, A2m, A730036I17Rik, A830092I05Rik, Abca4, Abca5, Abcc5, Ackr2, Adamts3, Adcy8, Adh1, Adipoq, AF529169, Agbl2, Akap6, Akap9, Ankrd44,
Ankrd66, Aph1c, App, Aqp9, Arhgap18, Asxl3, Atp8a1, Atxn1, B3gat2, B4galnt2, B930099G20, BC031901, BC033915, Bcl6, Bhlhe22, Bhmt, Bmper, Btn1a1, C1ql3, C2, C2cd4b, Cacna2d1, Cadm1, Camk1, Camkk2,
Capn1, Cartpt, Cbln4, Cd59a, Cd59b, Cda, Cdh2, Celf2, Cep70, Cib2, Cldn34c1, Cldn7, Clic4, Clmn, Clmp, Cmtm8, Cnrip1, Cobll1, Col25a1, Crem, Crygf, Cst9, Csta1, Ctdsp2, Cul3,
Daam1, Dag1, Dct, Ddhd1, Dennd1a, Dennd5b, Dmrt3, Dnah17, Dnmbp, Dok4, Dppa1, E330013P04Rik, Edn1, Ednra, Efcab5, Elac1, Elf5, Elovl4, Entrep2, Epx, Erc2, Erg, Ern1, Ero1a, Errfi1,
Esr1, Esrrg, Esx1, Etfbkmt, Etv2, F11r, Fabp3, Fabp5, Fam168a, Fam184a, Fbn2, Fbxo32, Ffar4, Fgf2, Foxq1, Gata6, Gcnt2, Glipr2, Gnasas1, Gpcpd1, Gpr137b, Grid2, Grik3, Gsx2, Gulp1,
H2-T13, Heatr6, Helz, Hexa, Hoxa10, Hoxa3, Hoxa5, Hoxa7, Hoxa9, Hoxaas3, Hoxb7, Hoxb8, Hoxc4, Hoxc6, Hoxc8, Hoxc9, Hoxd4, Hpgd, Hspb8, Htt, Ifi202b, Ifngr2, Igf2, Igf2bp3, Igf2os,
Il10rb, Insl6, Ip6k3, Itga11, Itgav, Itgb3, Jak1, Jak2, Jam3, Jcad, Kcnd2, Kctd6, Klhl40, Kmt2e, Krt20, Krt8, Lama2, Large1, Lmo4, Lrrc15, Lrrc4b, Ly6a, Maff, Magi3, Man1c1,
Mark1, Mast2, Mbnl3, Mfsd6, Mgam, Micu1, Mllt3, Mnx1, Mob3b, Mpv17l, Mrpl23, Msx1, Msx2, Mtm1, Muc20, Myh10, Myl6, Myo1d, Nat1, Nav3, Ncf2, Nedd9, Neu1, Niban1, Nin,
Nipal1, Nt5dc3, Oas1a, Oas1d, Oas1g, Ociad2, Olfm1, Or6c1, Osbpl8, Oxct1, P4ha1, Pam, Pan3, Papss2, Pbx3, Pcp4, Pde4dip, Pdzrn3, Peg10, Peli2, Pgam2, Phactr2, Phlpp1, Phox2b, Pik3cb,
Pip4k2a, Pisd-ps2, Pla2g12b, Pla2g7, Pld1, Plpp3, Ppp6r3, Prl6a1, Prom1, Prxl2a, Psd3, Ptbp3, Ptpn9, Ptprb, Pmp22, Rab22a, Rbl1, Rcn2, Reep3, Rassf4, Rmnd5a, Rnf103, Rnf152, Rnf39, RP23-248K2.4,
Rtn1, Satb1, Scara3, Sccpdh, Scml4, Scrn1, Sdc2, Sgcb, Sgce, Sgpp1, Sh2d4a, Sh3bgr, Siah2, Slc16a10, Slc25a20, Slc30a4, Slc35g1, Slc44a1, Slc8a1, Slco6b1, Slk, Smarca2, Smpdl3a, Smyd3, Snx1,
Snx7, Sobp, Sorbs1, Sox6, Sparcl1, Speer4d, Speg, Sptlc2, St3gal3, St8sia6, Stk33, Susd6, Synj1, Synpr, Syvn1, Taar2, Tcf12, Tcp10b, Tes, Thbs1, Thbs4, Tmem117, Tmem243, Tmprss2, Tnnt3,
Tpbg, Tph2, Treml4, Tril, Trim43a, Trio, Trpm6, Tspan18, Tulp4, Tunar, Ube2h, Ube2q2l, Ubxn4, Usp47, Vav3, Vcl, Vdac3, Vps26a, Wdfy4, Wipf1, Wls, Wnt5a, Xpr1, Ypel5, Zbtb10,
Zbtb44, Zdhhc2, Zfand5, Zfp251, Zfp385b, Zfp641, Zfp7, Znrf4, Zw10

Study: PMID:19796622
